GO term: central nervous system development
Species: Rattus norvegicus
Database: Gene Ontology annotations
Description: The process whose specific outcome is the progression of the central nervous system over time, from its formation to the mature structure. The central nervous system is the core nervous system that serves an integrating and coordinating function. In vertebrates it consists of the brain and spinal cord. In those invertebrates with a central nervous system it typically consists of a brain, cerebral ganglia and a nerve cord.
Identifier: GO:0007417
Synonyms: CNS development
Parent terms: is a system development; is a animal gross anatomical part developmental process; part of nervous system development
Child terms with annotated genes: ventral midline development (5); brain development (892); microglia differentiation (19); spinal cord development (147); central nervous system morphogenesis (4); central nervous system maturation (9); preganglionic parasympathetic fiber development (20); central nervous system neuron differentiation (265); central nervous system segmentation (5); astrocyte differentiation (70); oligodendrocyte differentiation (109); establishment of blood-brain barrier (18); vertebrate eye-specific patterning (3)
Aspect: biological process
Further genes annotated only to more specific terms: 1053
Evidence codes: IBA biological aspect of ancestor; IEA electronic annotation; ISO sequence orthology; ISS sequence or structural similarity; NAS non-traceable author statement; TAS traceable author statement

Genes annotated directly (10):
- Shh (sonic hedgehog signaling molecule): acts upstream of or within, ISO | involved in, ISS; IEA
- Evl (Enah/Vasp-like): involved in, NAS PMID:9268706
- Reln (reelin): acts upstream of or within, ISO | involved in, IEA; ISS; IBA
- Zbtb16 (zinc finger and BTB domain containing 16): involved in, ISS; IEA
- Eif2b2 (eukaryotic translation initiation factor 2B subunit beta): involved in, ISS; IEA; ISO
- Szt2 (SZT2 subunit of KICSTOR complex): acts upstream of or within, ISO | involved in, ISS; IBA
- Chd7 (chromodomain helicase DNA binding protein 7): involved in, IBA; IEA; ISO
- Sema6b (semaphorin 6B): involved in, ISS; IEA; ISO
- Aldh5a1 (aldehyde dehydrogenase 5 family, member A1): involved in, TAS PMID:7814412; ISS; ISO
- Vsnl1 (visinin-like 1): involved in, TAS PMID:1375457

Genes annotated directly: involved in, IBA (27):
Dscaml1, App, Zic5, Sox6, Hapln1, Marcks, Gsx1, Aplp2, Gsn, Hapln2, Dscam, Tpp1, Vcan, Mnx1, Scin, Gba2, Acan, Emx2, Vax2, Bcan, Noto, Capg, Ncan, Marcksl1, Cyp26b1,
Emx1, Ecrg4

Genes annotated directly: involved in, IEA (23):
- Nhlh1 (nescient helix loop helix 1)
- Robo1 (roundabout guidance receptor 1)
- Cntnap2 (contactin associated protein 2)
- Robo2 (roundabout guidance receptor 2)
- Neurod4 (neuronal differentiation 4)
- Ephb2 (Eph receptor B2)
- Prox2 (prospero homeobox 2)
- Sox4 (SRY-box transcription factor 4)
- Epha7 (Eph receptor A7)
- Sox11 (SRY-box transcription factor 11)
- Ephb3 (Eph receptor B3)
- Drp2 (dystrophin related protein 2)
- Eif2b4 (eukaryotic translation initiation factor 2B subunit delta)
- Eif2b3 (eukaryotic translation initiation factor 2B subunit gamma)
- Neurod1 (neuronal differentiation 1)
- Nhlh2 (nescient helix loop helix 2)
- Neurod2 (neuronal differentiation 2)
- Epha6 (Eph receptor A6)
- Ephb1 (Eph receptor B1)
- Dcx (doublecortin)
- Sox12 (SRY-box transcription factor 12)
- Epha4 (Eph receptor A4)
- Neurod6 (neuronal differentiation 6)

Genes annotated directly: acts upstream of or within, ISO (34):
Chrd, Cited2, Fkrp, Fmr1, Gabra4, Gba1, Gli3, Grhl3, Gsx2, Helt, Lig4, Lmx1a, Mir124-1, Mir124-2, Mir124-3, Ndn, Ngfr, Nog, Otx2, Pias4, Pten, Runx1, Slc2a1, Stk3, Stk4,
Tlx1, Tlx3, Tp53, Tp53bp2, Vps4b, Xrcc4, Zeb2, Zic1, Zic2

Genes annotated directly: involved in, ISO (5):
- Id3 (inhibitor of DNA binding 3)
- Aldh3a2 (aldehyde dehydrogenase 3 family, member A2)
- B3gnt5 (UDP-GlcNAc:betaGal beta-1,3-N-acetylglucosaminyltransferase 5)
- Pax2 (paired box 2)
- Col2a1 (collagen type II alpha 1 chain)

Genes annotated directly: involved in, IEA; ISO (9):
Sox9, Arnt2, Dmbx1, Sptbn1, Vps13b, Elp3, Adgra2, Pax8, Dner

Genes annotated directly: acts upstream of or within, ISO | involved in, IBA (6):
- Cyp26a1 (cytochrome P450, family 26, subfamily a, polypeptide 1)
- Cyp26c1 (cytochrome P450, family 26, subfamily C, polypeptide 1)
- Htt (huntingtin)
- Smo (smoothened, frizzled class receptor)
- Vax1 (ventral anterior homeobox 1)
- Zeb1 (zinc finger E-box binding homeobox 1)

Genes annotated directly: involved in, ISS; ISO (5):
- Dhx30 (DExH-box helicase 30)
- Nrcam (neuronal cell adhesion molecule)
- Ankle2 (ankyrin repeat and LEM domain containing 2)
- Cox7b (cytochrome c oxidase subunit 7B)
- Thoc6 (THO complex subunit 6)
